Gene list: Hereditary Ovarian Carcinoma
Species: Homo sapiens
Database: Harmonizome dataset DisGeNET Gene-Disease Associations
Link: https://www.disgenet.org/browser/0/1/0/C1333992
Set type: disease
Association: gene-disease associations curated from genetic association studies
Measurement: genetic association by data aggregation from genome-wide association and other genetic association studies

Genes (14):
BRCA1 BRCA2 CHEK1 COL11A2 HGF HRAS MET NRAS PARP1 PIK3CA RAD51D RASSF7 TP53 TP53I3
